Gene set: PMC7752919-41467 2020 20222 MOESM6 ESM.xlsx-Sheet1-Supplementary Table 1 MLL1-regulated Colon Cancer Stem Cell Signature Duplicates Excluded KMT2A
Species: Homo sapiens
Database: Enrichr library Rummagene transcription factors
Study: PMC7752919
Set type: gene sets mined from supplementary tables of open-access papers
Resource: https://rummagene.com/

Genes (135):
- MDFIC (MyoD family inhibitor domain containing)
- SOAT1 (sterol O-acyltransferase 1)
- KLHL13 (kelch like family member 13)
- ADRA2A (adrenoceptor alpha 2A)
- TACC1 (transforming acidic coiled-coil containing protein 1)
- IQGAP2 (IQ motif containing GTPase activating protein 2)
- IFITM2 (interferon induced transmembrane protein 2)
- OSBPL6 (oxysterol binding protein like 6)
- XIAP (X-linked inhibitor of apoptosis)
- SNPH (syntaphilin)
- AKR1B10 (aldo-keto reductase family 1 member B10)
- CTSS (cathepsin S)
- WDR35 (WD repeat domain 35)
- ABTB2 (ankyrin repeat and BTB domain containing 2)
- RNASE1 (ribonuclease A family member 1, pancreatic)
- DOCK11 (dedicator of cytokinesis 11)
- ELL2 (elongation factor for RNA polymerase II 2)
- PLAAT3 (phospholipase A and acyltransferase 3)
- ZG16 (zymogen granule protein 16)
- KLHL24 (kelch like family member 24)
- CLDN12 (claudin 12)
- BTG2 (BTG anti-proliferation factor 2)
- OLFM4 (olfactomedin 4)
- CCL20 (C-C motif chemokine ligand 20)
- TFPI (tissue factor pathway inhibitor)
- XK (X-linked Kx blood group antigen, Kell and VPS13A binding protein)
- UBE2L6 (ubiquitin conjugating enzyme E2 L6)
- DYNC2H1 (dynein cytoplasmic 2 heavy chain 1)
- SMAD5 (SMAD family member 5)
- BCL2L15 (BCL2 like 15)
- AKAP7 (A-kinase anchoring protein 7)
- SLC4A4 (solute carrier family 4 member 4)
- B4GALT6 (beta-1,4-galactosyltransferase 6)
- ESRRG (estrogen related receptor gamma)
- KLF9 (KLF transcription factor 9)
- IL17RD (interleukin 17 receptor D)
- DENND2B (DENN domain containing 2B)
- TINAG (tubulointerstitial nephritis antigen)
- SMOC2 (SPARC related modular calcium binding 2)
- BLVRA (biliverdin reductase A)
- CD14 (CD14 molecule)
- SULT1C2 (sulfotransferase family 1C member 2)
- ENC1 (ectodermal-neural cortex 1)
- CCL28 (C-C motif chemokine ligand 28)
- TNFSF10 (TNF superfamily member 10)
- SULT1B1 (sulfotransferase family 1B member 1)
- PRKACB (protein kinase cAMP-activated catalytic subunit beta)
- ADCY9 (adenylate cyclase 9)
- SLC7A7 (solute carrier family 7 member 7)
- PPM1K (protein phosphatase, Mg2+/Mn2+ dependent 1K)
- RASSF10 (Ras association domain family member 10)
- FHDC1 (FH2 domain containing 1)
- MYO1A (myosin IA)
- ZC3H12D (zinc finger CCCH-type containing 12D)
- PLAC8 (placenta associated 8)
- TNFRSF11A (TNF receptor superfamily member 11a)
- FHL2 (four and a half LIM domains 2)
- FILIP1L (filamin A interacting protein 1 like)
- RASSF5 (Ras association domain family member 5)
- FAM13A (family with sequence similarity 13 member A)
- PLCG2 (phospholipase C gamma 2)
- AK7 (adenylate kinase 7)
- SLC3A1 (solute carrier family 3 member 1)
- NEURL3 (neuralized E3 ubiquitin protein ligase 3)
- THBS1 (thrombospondin 1)
- RNF128 (ring finger protein 128)
- TRIM31 (tripartite motif containing 31)
- ENPP1 (ectonucleotide pyrophosphatase/phosphodiesterase 1)
- A1CF (APOBEC1 complementation factor)
- TLR3 (toll like receptor 3)
- DDX60 (DExD/H-box helicase 60)
- SLC5A9 (solute carrier family 5 member 9)
- ACVR1C (activin A receptor type 1C)
- LGR5 (leucine rich repeat containing G protein-coupled receptor 5)
- AMPD3 (adenosine monophosphate deaminase 3)
- SMPDL3A (sphingomyelin phosphodiesterase acid like 3A)
- RELB (RELB proto-oncogene, NF-kB subunit)
- BIRC8 (baculoviral IAP repeat containing 8)
- CASP1 (caspase 1)
- UBA7 (ubiquitin like modifier activating enzyme 7)
- CIB2 (calcium and integrin binding family member 2)
- NME4 (NME/NM23 nucleoside diphosphate kinase 4)
- TGFBI (transforming growth factor beta induced)
- KCNJ2 (potassium inwardly rectifying channel subfamily J member 2)
- CLIC4 (CLIC family member 4)
- ZC3H12A (zinc finger CCCH-type containing 12A)
- ARHGEF4 (Rho guanine nucleotide exchange factor 4)
- NRP1 (neuropilin 1)
- GPRIN3 (GPRIN family member 3)
- MAML2 (mastermind like transcriptional coactivator 2)
- IFITM3 (interferon induced transmembrane protein 3)
- SLCO3A1 (solute carrier organic anion transporter family member 3A1)
- ALDH1L1 (aldehyde dehydrogenase 1 family member L1)
- NPC1L1 (NPC1 like intracellular cholesterol transporter 1)
- DUOXA2 (dual oxidase maturation factor 2)
- THRB (thyroid hormone receptor beta)
- BIRC3 (baculoviral IAP repeat containing 3)
- WWTR1 (WW domain containing transcription regulator 1)
- ALDOB (aldolase, fructose-bisphosphate B)
- TLR2 (toll like receptor 2)
- CACHD1 (cache domain containing 1)
- APCDD1 (APC down-regulated 1)
- CLU (clusterin)
- SNX10 (sorting nexin 10)
- POLI (DNA polymerase iota)
- RBM43 (RNA binding motif protein 43)
- MOCS1 (molybdenum cofactor synthesis 1)
- KRT23 (keratin 23)
- AKR1B15 (aldo-keto reductase family 1 member B15)
- RABGAP1L (RAB GTPase activating protein 1 like)
- FAM20B (FAM20B glycosaminoglycan xylosylkinase)
- STARD13 (StAR related lipid transfer domain containing 13)
- PRKD3 (protein kinase D3)
- FBP1 (fructose-bisphosphatase 1)
- SLC28A2 (solute carrier family 28 member 2)
- SLC6A4 (solute carrier family 6 member 4)
- NFIA (nuclear factor I A)
- IGFBP4 (insulin like growth factor binding protein 4)
- MBNL2 (muscleblind like splicing regulator 2)
- CKB (creatine kinase B)
- RUNDC3B (RUN domain containing 3B)
- CTH (cystathionine gamma-lyase)
- AREG (amphiregulin)
- VAV3 (vav guanine nucleotide exchange factor 3)
- VWA2 (von Willebrand factor A domain containing 2)
- MERTK (MER proto-oncogene, tyrosine kinase)
- SLC39A8 (solute carrier family 39 member 8)
- ACP5 (acid phosphatase 5, tartrate resistant)
- SPCS3 (signal peptidase complex subunit 3)
- SP1 (Sp1 transcription factor)
- SERPINB9 (serpin family B member 9)
- ISYNA1 (inositol-3-phosphate synthase 1)
- ISG20 (interferon stimulated exonuclease gene 20)
- PLA2G2A (phospholipase A2 group IIA)
- AGMO (alkylglycerol monooxygenase)
